Organism: Homo sapiens
Source: ChEA3 tissue library, skin
Content: genes co-expressed with the factor in samples of this tissue

Co-expressed genes (300):
KCNQ1, PAX9, PCDHAC2, SFTA3, NKX2-8, CPD, FOXA1, RASSF6, ITGA3, VEGFA, SLC44A4, AC069513.1, UPP1, SEL1L3, LAMC2, CMTM4, CDH26, PLS1, DSG2, RP11-250H24.2, ERRFI1, EDARADD, FLNB, AC013268.3, GALNT3,
ST6GALNAC1, PTP4A1, FAM120A, FOXA2, SPDEF, CEACAM6, CELSR1, GCLC, JPH1, DOK7, MICAL2, TCEA1, LAMB3, HSPA5, EGFR, B3GNT5, VAV2, NDRG1, MET, AC226119.4, CXCL17, KRT19, SEMA4B, GTPBP2, AREG,
DPY19L2P5, SPOCK3, AC005077.14, PKP2, BAIAP2L1, TAS2R6P, BRINP3, C22orf23, CTD-2649C14.1, FAM8A2P, AARS1, IL33R, MYO5C, LRRC8A, ZNF664, CLDN7, MAP1LC3B, XPOT, CTAGE15, ASNS, PHEX, GPR39, SLC25A47P1, TSPAN1, RNF145,
USP43, VILL, MS4A6E, JOSD1, HS6ST2, DMRT2, DMRTA2, MCIDAS, AC093162.5, PTPRF, YAP1, FAR1, ENTPD3, RBBP8, GUCA1B, ODC1, AP2B1, PROSER2, EPHA2, RNF128, CAMSAP2, AC016717.1, CTAGE3P, BMAL2, CAPRIN2,
TSLP, ADAM9, SLC38A1, CDCP1, HYOU1, SLITRK6, TMEM61, MAP3K9, TMEM123, CDH9, TOP1, MISP, TAF15, NHERF1, SNAPC1, CLSTN1, DDIT4, CEBPG, HLA-K, PLXNA2, HBEGF, EYA2, JAG1, ARB2BP, CORO2A,
SYT7, ITGA6, ARFGEF3, XPR1, FUT3, CRYBB3, HSPA13, MSTN, E2F7, RP11-666O2.4, ATP5MC1P6, MUC16, BPIFA2, PPP3R1, SEMA3C, LINC03040, TNFRSF21, PPP4R4, ALCAM, MST1R, SPIRE1, RP11-110I1.5, MAPK15, CDS1, NSD2,
TEX13B, NPC1, IER3, MARK1, DTNB, KLF7, ITGB4, ADAM17, TMPRSS4, CSNK2A1, RP11-242D8.2, NLRP3P1, LRRC8C, AL022345.7, MCL1, AP1S3, COL7A1, ATP2A2, RPS6KA1, PITPNM3, CLDN12, GFPT1, MUC4, XXBAC-BPG170G13.31, RP11-495P10.9,
B3GNT3, TMC4, BHLHE40, NUS1P2, RBM11, ATRN, ALKAL1, PRDM16, CEP120, ZNF185, NAGS, OR8R1P, AC112229.1, SPATA31F1, HCG4B, OR2C3, NFE2L1, NECTIN1, SPINT2, HSP90B1, AGR2, SLC7A5, BNC1, RP11-392E22.5, LNX2,
STOX1, SLC9A1, CLGN, NANOGP7, IGKV1OR-2, RP11-17P16.2, MTNR1A, EPCAM, SLC34A2, ANXA3, ATP2C2, COL4A6, PMEPA1, KRT87P, THEMIS3P, RHPN2, HSPA9, SPX, MAP2K1, CCDC17, BPIFA1, SCD, WASF2, KLC2, OR7E22P,
AHCYL1, RP11-666O2.5, TRIB3, CERS6, UNC5B, CARD11, ERICH2, IL18R1, PTPN11, SYBU, NIBAN1, CTD-2331H12.5, DMRT3, SPATA19, TRIM25, TBL1Y, AJUBA, FLII, EHF, WFDC2, UNGP3, HNRNPUL2, FOXG1, RAD51AP2, PRSS37,
DIAPH1, OCIAD2, TP63, RP11-460N20.7, C11orf42, DUSP5, ZNF705EP, RP11-456N14.6, CEACAM5, TNFRSF10B, PABPC1, GANAB, HLA-J, CLDN9, PSPHP1, RP11-652G5.2, RHBDL1, NHSL3, TPD52, CA7, WNT9A, UBQLN1, AQP2, SLC2A9, STK39,
PDIA3, ETS1, LRRC59, PLAC8, RYR1, CTD-2575K13.6, KRT7, SMURF1, CCNI, PPME1, BPIFB1, STXBP2, TMED7-TICAM2, KHNYN, TPBG, FAM168B, ESRP1, PPIP5K1, SRP72, SACK1E, RP11-49I11.3, YWHAG, ZXDB, ERFE, TNFRSF10A

Transcription factor: NKX2-1 (NK2 homeobox 1)
